Organism: Homo sapiens
Source: ChEA3 tissue library, cervix
Content: genes co-expressed with the factor in samples of this tissue

Co-expressed genes (300):
EBF4 COL1A1 VCAM1 COL6A1 ZDHHC1 COL6A2 PTGDS TSPAN9 THBS2 COL9A2 HIC1 SOD3 TRIB2 CYP7B1 C1QTNF5 MAF MFGE8 COL6A3 AEBP1 ADAMTS2 SCN5A ISLR FNDC1 COL13A1 ECM1
SCARF2 COL18A1 COL8A2 PTK7 AL513122.2 RP11-370B6.1 THY1 CLIP2 TRPV4 FOXO1 LAYN PDGFRB MDK RP11-478C6.1 EGFL6 LRP1 BGN EVA1B EMILIN1 ADAM33 MAGEL2 POSTN ADAMTS12 C1R TAGLN
TNFSF12 PCDH19 C2CD4B ARHGAP31 CPXM1 MICAL1 SERPINF1 MXRA8 KDR ADH7 LOXL1 EPHB3 RP11-400G3.5 KL IGHV5-51 PNMA8B IGLV4-69 IGHV1-24 TENM4 TAMALIN COL16A1 ITPKB FGFR1 RBM24 DDAH2
PLTP MMP11 ITM2C TNFRSF4 LIMD2 COL1A2 COL14A1 FMOD MDGA1 METTL24 PBXIP1 TRBV5-4 GSN SERPING1 MXRA5 NTRK2 IGFBP2 AC136616.2 ESR1 XG NBL1 FCGBP ZNF516 IRS1 TRAJ19
EFEMP2 PLEKHA4 SPON2 H6PD IL34 CYS1 GPNMB TCF4 PKIG TMEM204 NRP2 SFRP1 MMP14 SULF1 GSC RNF144A AC233755.2 TP53INP1 CD81 CD248 NDN PCDHGB2 WBP1L ADAMTS7 DACT1
SNAP91 PCDHGA3 LRIG1 POMC RP11-578F21.10 RET TMPRSS11A MYO1D ZNF532 NIPAL2 PDLIM4 PLPP4 NFATC4 KANK2 ST8SIA2 SFRP2 FNDC4 C1S KIAA1755 DCN MEGF10 MXRA5Y NR2F2 PCDHB5 CDH11
MAP1B SELENOP CEMIP MMP23A NYNRIN KRT15 VIM IGLV7-43 IGFBP5 PCDHGA12 TIMP2 IGLV9-49 IGDCC4 CORO2B FAM162B MTCL3 AMOT DBX2 ANXA6 SGIP1 WNT2 ANPEP MRC2 FRZB LUM
TNXB FZD1 OLFML3 MMP2 PDZRN3 SLC7A8 HYDIN2 CTSK NFASC HEPH SH3PXD2B CTSB ADAM23 LRCH2 RSPO1 PTPN13 PCDHGB7 CTSO TPST1 IGHA2 ACSS3 PALLD BRINP1 PCDHGB4 APBB1
MGP MAGED4 TMEM215 STON1 TSHZ3 IGLV3-25 LRFN5 BOC NLGN1 GTF2A1L TMEFF1 ZNF502 IGHV1-3 IL33 TMEM132D TRBV18 PTGDR SYNDIG1 PCDHGA11 HSPB2 ADAMTS14 PAMR1 TMEM252 PCDHA6 ACE
APPL2 HOXD13 KCND2 C14orf132 IGHV3-15 DOK5 ANKRD35 GNA14 SPHKAP SPSB1 CDO1 RXFP1 PIGR B3GALNT2P1 TMEM35A GPRASP2 DCAF12L2 HSPB6 MOXD1 MFAP4 FAP TCEAL7 CTHRC1 STAT2 PCDHA3
CYBRD1 IGHJ2P H2BW2 ANGPTL2 CDCA4P2 COL24A1 PDGFRA LTBP2 MAP1A CCDC178 CNRIP1 VAT1L TCEAL2 WIPI1 PDPN PCDHGB3 PRRX1 EVX2 AKAP19 LL0XNC01-240C2.1 TMEM200A HFM1 SLC2A10 MAPK10 IGKV3-15
PCDHB3 DPP4 MAGEH1 HOXD12 TAFA5 ABCA6 NFATC1 PTN MLPH TBC1D1 RP11-798K23.5 ACSS1 BMPR2 TP53INP2 MAGED4B CLDN23 MEDAG RAB9B PCDHA8 GNG8 LIMS4 IGHV4-34 IGHV3-7 IGHV3-63 IGKV2-28

Transcription factor: DMRT2 (doublesex and mab-3 related transcription factor 2)
